# IRX5 (iroquois homeobox 5)

Organism: Homo sapiens
Source: ChEA3, GTEx co-expression library
Content: the 300 genes whose expression follows the factor's most closely across GTEx samples

Co-expressed genes (300):
IRX3, TFAP2A, TFAP2C, IRX2, GATA3, PPP1R13L, IL20RA, ARHGAP40, IRX4, IRF6, TP63, NECTIN4, TFAP2B, PERP, BNIPL, JUP, ALDH3B2, ZNF750, CARD14, KLC3, COL17A1, TUFT1, CASZ1, DSC3, TINCR,
TRIM29, PKP1, EPHB3, RNF39, KRT80, ETV3, LINC00640, TLCD3A, PLA2G4F, IL20RB, POU2F3, GJB3, GRHL2, VAV3, CTNNBIP1, ADGRF4, DSP, CAPNS2, SDR42E1, SERPINB5, FOXN1, SACK1C, PARD6G, HS3ST6, DEGS1,
NKPD1, TRPS1, TMEM45A, DMKN, BICD2, RDH12, RDH13, ACVR2A, TGM5, EDDM13, KRT1, RASSF10, ADGRF2P, LGALS7, EFNA4, KRTDAP, CERS3, SBSN, SDR9C7, SLC39A2, ANKRD35, OVCH2, TMPRSS13, SACK1B, TNS4,
ARHGEF19, KLF4, IL36R, NIPAL4, ABCA12, WFDC5, LINC00504, EFNA3, EXPH5, KRT10, KCNK7, BPIFC, ACER1, LY6G6C, KLK7, IFFO2, MAP3K1, CELSR1, POF1B, EPHX3, GPR87, TRIM35, GJB5, LYPD6B, COL7A1,
TNFRSF19, DEGS2, PGLYRP3, CAMSAP3, THEM5, RARG, HOXC13-AS, KLK5, GJB4, PKP3, CYP4F22, DSG1, SPPL3, AADACL2, KRT14, CENPP, EGFR, GRHL1, KLK11, VANGL2, SDC1, LIPM, ACAD9, IRX1, DSC1,
RAPGEFL1, LIPK, KRT77, TMEM254, ATP6V1C2, SACK1G, GAN, EFNA5, CDC42BPG, SERPINA12, ALOXE3, CLDN1, LMX1B, ARHGEF5, PLEKHN1, CLEC2A, SERPINB7, PGLYRP4, CASP14, CWH43, RNF227, KLF5, SPTSSB, LGALSL, ALOX12B,
HR, AJUBA, HOPX, MIR205HG, EVPL, PSAPL1, SYT8, PROM2, LINC02247, IPPK, LAMB4, SLC39A6, KRT23, DLX3, DLX5, MGME1, IGSF3, ZNF57, RPLP1, DAPL1, OVOL2, CD1A, GLTP, TET3, CDHR1,
WEE1, CD207, SLC12A9-AS1, SLC10A6, LYPD3, AHNAK2, INKA1, WNT7B, RAB38, PLA2G4E, SLC61A1, LYPD5, IGFL2, STK24, SPTLC3, NIPAL1, GPNMB, ESRP1, TMEM79, TACSTD2, FAM110A, GAL3ST4, LAD1, CARD18, SP6,
NTF4, MYCL, RHOV, WNT3, PPP1R14C, MLIP-IT1, RALBP1, IGFL3, SLC28A3, IL17RE, XG, HNRNPA1P33, PGAP2, BLMH, REEP4, LINC01805, UNC93A, ADAM15, CLTB, IDE, WNT4, SDR16C5, CCDC120, RORA, SULT2B1,
KLF8, TMEM134, ELOVL4, VPS36, DLK2, LORICRIN, CALML5, PHLDB3, CBLC, ATP13A5, CPA4, SEMA3F, RCC2, OR5P3, EEF2K, SMAD5-AS1, FBXO28, XKRX, KDF1, SERPINB12, KPLCE, C6orf132, LRP4-AS1, LAMC2, GSDMA,
ZNF273, CDX4, LINC00885, NECTIN1, CHMP4C, LINC01254, IL36RN, IL37, KRT15, OR5P2, KLRF2, ATP7A, KLK8, MLANA, CDSN, SACK1F, LINC01550, GRB7, SPINT1, IQANK1, RPS6KB2, RNH1, ARHGEF35, C3orf52, EDARADD,
RAB25, PNLIPRP3, KPRP, NCCRP1, KRT5, ASPRV1, LINC02560, HES1, SCGB1D2, WNT16, SIK1, IL18, TPRG1, SLC35F2, GGT6, CCL27, PTPN13, NLRP10, IL36B, LDAF1, ACVR1B, ZDHHC5, TP53AIP1, HELT, SERPINB8
